GO term: spermatocyte division
Species: Xenopus tropicalis
Database: Gene Ontology annotations
Description: The meiotic divisions undergone by the primary and secondary spermatocytes to produce haploid spermatids.
Identifier: GO:0048137
Synonyms: spermatocyte cell division
Parent terms: is a cell division; part of spermatogenesis
Aspect: biological process
Evidence codes: IBA biological aspect of ancestor

Genes annotated directly (1):
- topaz1 (testis and ovary specific TOPAZ 1): involved in, IBA
